HAO1 (Homo sapiens): relations recorded in curated interaction databases

HAO1 interacts with CCAR2 (IntAct/BioGRID) [PMID 26186194, 28514442, 33961781]; DRG1 (BioGRID) [PMID 26186194]; HNF1A (BIND) [PMID 14988562]; HNF4A (BIND) [PMID 14988562]; KCNAB2 (IntAct/BioGRID) [PMID 26186194, 28514442, 33961781]; PEX5 (BioGRID) [PMID 20178365].